pyrophosphatase activity
Arabidopsis thaliana, Gene Ontology annotations

Catalysis of the hydrolysis of a pyrophosphate bond (diphosphate bond) between two phosphate groups.

Identifier: GO:0016462
Parent terms: is a hydrolase activity, acting on acid anhydrides, in phosphorus-containing anhydrides
Child terms with annotated genes: acylphosphatase activity (1); apyrase activity (7); inorganic diphosphate phosphatase activity (14); dinucleotide phosphatase activity (12); phosphoribosyl-ATP diphosphatase activity (1); diphosphoinositol-polyphosphate diphosphatase activity (12); bis(5'-nucleosyl)-tetraphosphatase activity (2); coenzyme A diphosphatase activity (3); nucleoside diphosphate phosphatase activity (11); ribonucleoside triphosphate phosphatase activity (769); ADP-sugar pyrophosphatase activity (2); dihydroneopterin triphosphate pyrophosphohydrolase activity (1); DNA 5'-adenosine monophosphate hydrolase activity (1); mRNA 5'-diphosphatase activity (1); bis(5'-adenosyl)-pentaphosphatase activity (4); nucleoside triphosphate diphosphatase activity (10); ADP-ribose diphosphatase activity (11); bis(5'-adenosyl)-triphosphatase activity (1); CDP-glycerol diphosphatase activity (1); inorganic triphosphate phosphatase activity (1); GDP-mannose hydrolase activity (1); RNA NAD-cap (NMN-forming) hydrolase activity (1); mRNA 5'-triphosphate monophosphatase activity (3); 5'-(N(7)-methylguanosine 5'-triphospho)-[mRNA] hydrolase activity (1)
Aspect: molecular function
Further genes annotated only to more specific terms: 825
Evidence codes: IBA biological aspect of ancestor; IDA direct assay; IEA electronic annotation

Genes annotated directly (4):
- AT1G26190 (Phosphoribulokinase / Uridine kinase family): enables, IDA PMID:25185123; IBA
- AT1G73980 (Phosphoribulokinase / Uridine kinase family): enables, IDA PMID:28733390; IBA
- PS2: enables, IDA PMID:21122813
- AT1G09195 (Ppx-GppA phosphatase): enables, IBA

Genes annotated directly: enables, IEA (13):
- DCP2 (decapping 2)
- NUDT12 (nudix hydrolase homolog 12)
- NUDT16 (nudix hydrolase homolog 16)
- NUDT17 (nudix hydrolase homolog 17)
- NUDT18 (nudix hydrolase homolog 18)
- NUDT21 (nudix hydrolase homolog 21)
- NUDT4 (nudix hydrolase homolog 4)
- NUDX13 (nudix hydrolase homolog 13)
- NUDX19 (nudix hydrolase homolog 19)
- NUDX23 (nudix hydrolase homolog 23)
- NUDX25 (nudix hydrolase homolog 25)
- NUDX26 (nudix hydrolase homolog 26)
- NUDX27 (nudix hydrolase homolog 27)
